RUNX1 (RUNX family transcription factor 1)
Homo sapiens, ChEA3, ARCHS4 co-expression library

Content: the 300 genes whose expression follows the factor's most closely across public RNA-seq samples

Co-expressed genes (300):
IL23A, GUSB, RUNX3, HPRT1, PTBP1, AIRE, ASCL1, PTBP1P, IFIT1, IFIT1B, TLR10, PTBP2, ADCY10, KLF15, MYC, NOX4, GUSBP6, PPID, RXFP2, PIWIL3, FLT3, GUSBP8, LRGUK, MED13L, IL36B,
IL1RAPL2, MYB, IFNG, DAZ4, IL36R, SPN, ATP8B4, AIM2, SLC26A5, IL36A, PAX5, YWHAZ, FOSL2, UBASH3B, PAN3, CCDC39, MBNL1, NRROS, IL1RAP, AAAS, TIMD4, GOLGA8N, MEF2D, DENND3, ETS2,
HMGB1P10, CHST11, GNA15, CFTRP3, CDK6, MACROH2A1, IL1R2, TACR3, ATG16L1, HPRT1P2, DOCK2, ATG7, CD38, ZPBP, ESYT2, FUT4, KMT2D, MBOAT1, ITGA4, RREB1, CATSPER4, TGIF2LY, RUNX2, IRAK3, ARHGEF2,
AKAP3, MSN, TEX11, TNRC18, TTC7A, BCL2, PARVG, PRYP3, PIWIL1, FHL5, PEBP1, PTPRQ, KLHL10, RBMXP2, DNAH1, HLX, SMG1, RAB44, COXFA4, ABCC1, OTOG, GRXCR1, MYO9B, MAGEA9B, ETV6,
BRD1, IL37, CATSPER1, ELF4, CACNA2D4, RTL4, ACSF3, IRF2BP2, TRAF6P1, PPP6R1, COX6A1, IKZF1, SLFN11, PHB1P11, RPS4Y2, BAHCC1, GRK2, EMB, SMCR8, MCL1, MYH9, KLF13, SNRPN, DOCK8, AURKC,
NDUFS5, ARHGEF6, GFI1, SERTAD2, LMO2, CIITA, ARID1B, MYADM, ZMIZ1, LCP2, NCKAP1L, SUMO2, BMP2K, MAP3K6, AHR, LAIR1, ELF1, BEX3, LGALS9, NIPSNAP1, SPTLC2, TGIF2LX, PIEZO1, TLN1, SH2B3,
PIK3C3, STING1, DYRK1A, MDH1, DNAH7, IRAK4, CDY1, KDM2A, LPCAT2, PRYP4, PLCB2, PRDX2, XKRY, IL18RAP, UHRF1, CDY2A, PSMB5, NDUFAB1, RHOXF1, COX7A2, SF1, TBL1YP1, CASP1, MAN2B1, XKRYP7,
FAM53B, DNAI1, TRAPPC10, DSCR4, YWHAE, H2BW1, ARID1A, SYK, CFLAR, FLI1, ARHGAP4, NDUFB8, ADGRE2, ANKLE2, SALL2, STAT6, SYNE3, NDUFB4, CT55, INPP5D, SP1, COX4I1, OTUD1, SRGN, NDUFA6,
ARL3, FKBP3, EP300, SRRM2, SRCAP, DIAPH1, ZEB2, BPY2, BPY2B, BPY2C, NDUFA13, MPO, CERKL, PPP1R18, LHCGR, TBC1D14, TBC1D2B, ATP5PO, MYO1G, ANAPC11, GCSH, NDUFB11, EMILIN2, GOLGA8J, PTBP3,
SRP14, RIN3, ADCY7, FBRS, IL33, AHRR, SCN1A, SEMA6A, SSH1, PFN2, CISD1, FAM78A, MYO15B, UCHL1, LRRFIP1, AFF1, NUFIP2, SEC16A, PIK3R1, DNM2, CYP4F11, BTK, SOHLH1, COX5B, HACD3,
MARCKSL1, HSPE1P27, TRMT112, TFEC, COA3, ELOB, TBCA, COX8A, SRP9, COX6B1, HIVEP3, UBE2V2, TPI1, APOL6, PRXL2A, RILPL2, ANKRD28, NLRP3, B4GAT1, ATP5MF, KCNAB2, ROMO1, UBL5, SCN8A, CKB,
RCSD1, RAN, CUTA, TGFB1, MED12, RELT, ATP5IF1, RNF169, STK10, LENG8, LSM4, PPTC7, HIGD1A, MRPL51, PSMA2, NGRN, PHPT1, STAT5A, TRIM25, SMG1P1, SKP1, SEZ6L2, PML, KLF6, HMGB3P11
